# AMITHIOZONE

Organism: Homo sapiens
Source: DSigDB
Evidence: PubChem bioassay activity

Targets (1):
- AR (androgen receptor): Potency 26.6032 uM
